Relations of Homo sapiens ING1 in MSigDB transcription factor motif sets, through Pathway Commons

ING1 has its expression controlled by FOXF2; HLF; NFIL3; POU2F1; POU3F2; TP53.